Disease: chronic lymphocytic leukemia
Species: Rattus norvegicus
Database: Rat Genome Database disease ontology annotations
Description: A lymphocytic leukemia characterized by over production of B-cells and their accumulation in bone marrow and blood.
Identifier: DOID:1040
Synonyms: B-cell chronic lymphocytic leukaemia; chronic lymphatic leukaemia; chronic lymphatic leukemia; chronic lymphocytic leukaemia; chronic lymphoid leukemia; CLL
Parent terms: is a lymphoma; is a lymphoid leukemia
Child terms with annotated genes: T-cell large granular lymphocyte leukemia (2); prolymphocytic leukemia (4); hairy cell leukemia (4); chronic lymphocytic leukemia/small lymphocytic lymphoma (590); B-Cell Chronic Lymphocytic Leukemia (66)
Further genes annotated only to more specific terms: 656
Evidence codes: ISO sequence orthology

Genes annotated directly (13):
- Ak3 (adenylate kinase 3): ISO PMID:27078856
- Arhgap44 (Rho GTPase activating protein 44): ISO PMID:36595475
- Cd40lg (CD40 ligand): ISO PMID:9450802
- Cd79b (CD79b molecule): ISO PMID:10090943; ISO PMID:10329919; ISO PMID:10516749; 1 more
- Cd86 (CD86 molecule): ISO PMID:23154584
- Il5 (interleukin 5): ISO PMID:21911837
- Irf4 (interferon regulatory factor 4): ISO PMID:20123861; ISO PMID:20731705; ISO PMID:21791429; 1 more | disease progression, ISO PMID:20090783; ISO PMID:23897826
- Mir155 (microRNA 155): ISO PMID:29658610
- Mir21 (microRNA 21): ISO PMID:29658610
- Myc (MYC proto-oncogene, bHLH transcription factor): disease progression, ISO PMID:20956327
- Pon1 (paraoxonase 1): susceptibility, ISO PMID:26254371
- Ptpn22 (protein tyrosine phosphatase, non-receptor type 22): ISO PMID:22569400 | susceptibility, ISO PMID:23287625
- Stat3 (signal transducer and activator of transcription 3): ISO PMID:29658610
